# Charcot-Marie-Tooth disease type 1F

Organism: Rattus norvegicus
Source: Alliance of Genome Resources disease annotations
Evidence codes: IEA electronic annotation

A Charcot-Marie-Tooth disease type 1 that has material basis in mutation in the NEFL gene.

Associated genes (1):
- Nefl (neurofilament light chain): implicated via orthology, IEA based on NEFL (Hsa)

Identifier: DOID:0110149
Synonyms: Charcot-Marie-Tooth disease, demyelinating, type 1F; Charcot-Marie-Tooth neuropathy, type 1F; CMT 1F; CMT1F
Parent terms: is a Charcot-Marie-Tooth disease type 1; is a autosomal dominant disease; is a autosomal recessive disease
